Phenotype: increased protein kinase activity during mitotic interphase
Species: Schizosaccharomyces pombe
Database: PomBase single-locus phenotype annotations
Description: A molecular function phenotype in which the observed rate of a protein kinase activity is increased during interphase of the mitotic cell cycle.
Identifier: FYPO:0007183
Synonyms: increased protein kinase activity during interphase of mitotic cell cycle
Parent terms: is a increased protein kinase activity

Genes whose perturbation gives this phenotype (1):
- cut12 (protein Cut12): cut12-T75D (amino_acid_mutation, Not assayed or wild type, Enzyme assay data) PMID:23333317; cut12-G71V,F87L (amino_acid_mutation, Not assayed or wild type, Enzyme assay data) PMID:23333317; cut12-T75D,T78D (amino_acid_mutation, Not assayed or wild type, Enzyme assay data) PMID:23333317; 9 more
